GO term: positive regulation of canonical NF-kappaB signal transduction
Species: Sus scrofa
Database: Gene Ontology annotations
Description: Any process that activates or increases the frequency, rate or extent of a canonical NF-kappaB signaling cascade.
Identifier: GO:0043123
Synonyms: activation of I-kappaB kinase/NF-kappaB cascade; positive regulation of I-kappaB kinase/NF-kappaB cascade; positive regulation of I-kappaB kinase/NF-kappaB signaling; up regulation of I-kappaB kinase/NF-kappaB cascade; up-regulation of I-kappaB kinase/NF-kappaB cascade; upregulation of I-kappaB kinase/NF-kappaB cascade
Parent terms: is a regulation of canonical NF-kappaB signal transduction; is a positive regulation of intracellular signal transduction
Regulates: positively regulates canonical NF-kappaB signal transduction
Aspect: biological process
Evidence codes: IBA biological aspect of ancestor; IEA electronic annotation; ISS sequence or structural similarity

Genes annotated directly (8):
- CTH (cystathionine gamma-lyase): involved in, IEA; ISS
- F2R (coagulation factor II thrombin receptor): involved in, ISS; IEA
- GAPDH (glyceraldehyde-3-phosphate dehydrogenase): involved in, ISS; IEA
- HMOX1 (heme oxygenase 1): involved in, ISS
- IKBKG (inhibitor of nuclear factor kappa B kinase regulatory subunit gamma): involved in, ISS; IBA
- LURAP1 (leucine rich adaptor protein 1): involved in, IEA; IBA
- TIFA (TRAF interacting protein with forkhead associated domain): involved in, IEA; IBA
- TRAF6 (TNF receptor associated factor 6): involved in, ISS (occurs in fibroblast); ISS; IEA

Genes annotated directly: involved in, IEA (80):
ALPK1, BIRC2, BRD4, CAMK2A, CASP1, CASP10, CCDC22, CCL19, CD40, CD74, CFLAR, CUL1, DAB2IP, DDRGK1, DDX21, DHX15, EDAR, ERC1, F2RL1, FLOT1, FLOT2, HTR2B, IFIT5, IKBKE, IL1R1,
IL1RAP, INAVA, INS, IRAK1BP1, JMJD8, LAMTOR5, LOC100622590, LRRC19, LTBR, LURAP1L, MAP3K13, MAP3K3, MAP3K7, MAVS, MID2, MTDH, MYD88, NFAT5, NUP62, PARP1, PBLD, PELI2, PINK1, PRL, PSMA6,
RBX1, REL, RELA, RHOA, RIPK1, RNF31, SLCO3A1, STING1, TBK1, TERF2IP, TFRC, TGFB1, TICAM1, TIFAB, TLR2, TLR3, TLR4, TLR7, TLR8, TLR9, TNFRSF11A, TNFRSF19, TNFRSF1A, TNIP2, TRADD,
TRAF1, TRAF5, TRIM25, TRIM32, XIAP

Genes annotated directly: involved in, IBA (17):
- IRAK4 (interleukin 1 receptor associated kinase 4)
- LOC733579 (tripartite motif protein TRIM5)
- CARD14 (caspase recruitment domain family member 14)
- LTA (lymphotoxin alpha)
- CARD10 (caspase recruitment domain family member 10)
- IRAK2 (interleukin 1 receptor associated kinase 2)
- CD40LG (CD40 ligand)
- LOC110255300
- LOC110258323
- LOC110258578
- IKBKB (inhibitor of nuclear factor kappa B kinase subunit beta)
- IL1A (interleukin 1 alpha)
- IL1B (interleukin 1 beta)
- LTB (lymphotoxin beta)
- TICAM2 (TIR domain containing adaptor molecule 2)
- S100B (S100 calcium binding protein B)
- F1SCI4

Genes annotated directly: involved in, IBA; IEA (23):
- TNFSF11 (TNF superfamily member 11)
- TRIM13 (tripartite motif containing 13)
- TAB3 (TGF-beta activated kinase 1 (MAP3K7) binding protein 3)
- EDA (ectodysplasin A)
- S100A4 (S100 calcium binding protein A4)
- UBD (ubiquitin D)
- TNF (tumor necrosis factor)
- CHUK (component of inhibitor of nuclear factor kappa B kinase complex)
- TAB2 (TGF-beta activated kinase 1 (MAP3K7) binding protein 2)
- FASLG (Fas ligand)
- RIPK2 (receptor interacting serine/threonine kinase 2)
- ROR1 (receptor tyrosine kinase like orphan receptor 1)
- MALT1 (MALT1 paracaspase)
- TRIM62 (tripartite motif containing 62)
- TRAF2 (TNF receptor associated factor 2)
- PIM2 (Pim-2 proto-oncogene, serine/threonine kinase)
- RBCK1 (RANBP2-type and C3HC4-type zinc finger containing 1)
- CARD11 (caspase recruitment domain family member 11)
- UNC5CL (unc-5 family C-terminal like)
- S100A12 (S100 calcium binding protein A12)
- SHARPIN (SHANK associated RH domain interactor)
- IRAK1 (interleukin 1 receptor associated kinase 1)
- TIRAP (TIR domain containing adaptor protein)
